Organism: Homo sapiens
Source: Alliance of Genome Resources disease annotations
Evidence codes: IDA direct assay

Associated genes (2):
- IFITM1 (interferon induced transmembrane protein 1): implicated, IDA PMID:29043607
- DDR2 (discoidin domain receptor tyrosine kinase 2): implicated, IDA PMID:29043607

Disease: adenosquamous gallbladder carcinoma
A gallbladder carcinoma that derives from squamous cells and gland-like cells.
Identifier: DOID:5627
Synonyms: adenosquamous carcinoma of gallbladder; adenosquamous carcinoma of the gallbladder
Parent terms: is a adenosquamous carcinoma; is a gallbladder carcinoma
